Gene list: Blood_CT2_transitional B cell
Species: Homo sapiens
Database: Harmonizome dataset HuBMAP ASCT+B Annotations
Link: http://purl.obolibrary.org/obo/CL_0000818
Set type: cell type
Association: gene-cell type associations from curated genetic association studies
Measurement: association by various assays and literature curation

Genes (14):
KRT20, MME, CD24, CD22, CD5, BCL7A, TCL1A, CD19, SOX4, IGLL5, CD38, FCRLA, CR2, CD27
